JMJD1C (Homo sapiens): relations recorded in MSigDB transcription factor motif sets

JMJD1C has its expression controlled by ATF2; ATP12A; CBFA2T2; CBFA2T3; CEBPA; CEBPG; CREB1; CRX; DDIT3; ESR1; ESRRA; FOXO3; FOXO4; GFI1; GTF2A1; GTF2A2; HNF4A; JUN; KLF12; LEF1; MAF; MAX; MEF2A; MYC; MYOD1.
JMJD1C has its expression controlled by NFE2L1; NFIL3; NHLH1; NR1H4; NR3C1; PAX2; PAX4; PAX6; PAX8; PGR; PITX2; REPIN1; RORA; RUNX1; RUNX2; SMAD1; SMAD3; SRY; STAT4; STAT5A; TCF3; TEAD1; TFAP4; UBP1; ZEB1.